Central Nervous System Viral Diseases
Homo sapiens, DisGeNET, all sources

UMLS: C0348165
Class: Disease or Syndrome

Score 0.1 to 0.3 (3):
GRIA1 GRIN2A PLAT

Score below 0.1, mostly text-mined (4):
CSF2 CX3CR1 LAMC2 CCR2
